# PDX1 (pancreatic and duodenal homeobox 1)

Organism: Homo sapiens
Source: TFLink, small-scale evidence

Targets (3):
- MAP4K2 (mitogen-activated protein kinase kinase kinase kinase 2): inferred by curator [TRRUST]; PMID 8866550, 29087512
- INS (insulin): chromatin immunoprecipitation assay, inferred by curator [KEGG_via_DoRothEA, ReMap, TFactS_via_DoRothea, TRRUST]; PMID 11428722, 29126285, 7568086, 27899662, 10585868, 20886630 and 4 more
- GCK (glucokinase): chromatin immunoprecipitation assay, electrophoretic mobility shift assay, inferred by curator [GTRD, HTRI, TRRD_via_DoRothEA, TRRUST]; PMID 11752324, 29087512, 27924024, 8866550, 22900683
